# SMAD2 (SMAD family member 2) (part 1 of 4)

Organism: Homo sapiens
Source: TFLink, small- and large-scale evidence

Targets (14207):
A1BG, AAAS, AACS, AADAT, AAGAB, AAMDC, AAMP, AANAT, AAR2, AARD, AARS1, AARS2, AARSD1, AASDH, AASDHPPT, AASS, AATF, ABAT, ABCA1, ABCA12, ABCA2, ABCA3, ABCA4, ABCA5, ABCA7,
ABCA8, ABCB1, ABCB10, ABCB5, ABCB6, ABCB7, ABCB8, ABCB9, ABCC1, ABCC10, ABCC11, ABCC3, ABCC4, ABCC5, ABCC8, ABCC9, ABCD1, ABCD2, ABCD3, ABCD4, ABCE1, ABCF1, ABCF2, ABCF3, ABCG1,
ABCG2, ABCG4, ABHD1, ABHD10, ABHD11, ABHD12, ABHD12B, ABHD13, ABHD14A, ABHD14A-ACY1, ABHD14B, ABHD15, ABHD16A, ABHD17A, ABHD17B, ABHD17C, ABHD18, ABHD2, ABHD3, ABHD4, ABHD5, ABHD6, ABHD8, ABI1, ABI2,
ABI3BP, ABITRAM, ABL1, ABL2, ABLIM1, ABLIM2, ABLIM3, ABR, ABRACL, ABRAXAS1, ABRAXAS2, ABT1, ABTB1, ABTB2, ABTB3, ACAA1, ACAA2, ACACA, ACAD10, ACAD11, ACAD8, ACAD9, ACADL, ACADM, ACADS,
ACADSB, ACADVL, ACAN, ACAP1, ACAP2, ACAP3, ACAT1, ACAT2, ACBD3, ACBD4, ACBD5, ACBD6, ACBD7, ACCS, ACD, ACE, ACER1, ACER2, ACER3, ACHE, ACIN1, ACKR2, ACKR3, ACLY, ACO1,
ACO2, ACOT1, ACOT11, ACOT13, ACOT2, ACOT6, ACOT7, ACOT8, ACOT9, ACOX1, ACOX3, ACOXL, ACP1, ACP2, ACP5, ACP6, ACSF2, ACSF3, ACSL1, ACSL3, ACSL4, ACSL6, ACSM3, ACSS1, ACSS2,
ACSS3, ACTA1, ACTA2, ACTB, ACTG1, ACTL6A, ACTL6B, ACTMAP, ACTN1, ACTN2, ACTN3, ACTN4, ACTR10, ACTR1A, ACTR1B, ACTR2, ACTR3, ACTR3B, ACTR3C, ACTR5, ACTR6, ACTR8, ACVR1, ACVR1B, ACVR1C,
ACVR2A, ACVR2B, ACVRL1, ACY1, ACY3, ACYP1, ACYP2, ADA, ADA2, ADAM10, ADAM11, ADAM12, ADAM15, ADAM17, ADAM19, ADAM22, ADAM23, ADAM28, ADAM29, ADAM32, ADAM8, ADAM9, ADAMTS1, ADAMTS10, ADAMTS15,
ADAMTS16, ADAMTS17, ADAMTS18, ADAMTS19, ADAMTS2, ADAMTS3, ADAMTS4, ADAMTS5, ADAMTS6, ADAMTS7, ADAMTS9, ADAMTSL2, ADAMTSL3, ADAMTSL4, ADAMTSL5, ADAP1, ADAP2, ADAR, ADARB1, ADARB2, ADAT1, ADAT2, ADAT3, ADCK1, ADCK2,
ADCK5, ADCY1, ADCY10, ADCY3, ADCY6, ADCY7, ADCY9, ADCYAP1R1, ADD1, ADD2, ADD3, ADGRA1, ADGRA2, ADGRA3, ADGRB2, ADGRB3, ADGRE2, ADGRE3, ADGRE5, ADGRF2P, ADGRF3, ADGRG1, ADGRG3, ADGRG6, ADGRL1,
ADGRL2, ADGRL3, ADGRL4, ADGRV1, ADH5, ADHFE1, ADI1, ADIG, ADIPOQ, ADIPOR2, ADISSP, ADK, ADM, ADM2, ADNP, ADNP2, ADO, ADORA1, ADORA2A, ADORA2B, ADPGK, ADPRH, ADPRHL1, ADPRM, ADPRS,
ADRA1A, ADRA1B, ADRA1D, ADRA2A, ADRA2C, ADRB1, ADRM1, ADSL, ADSS1, ADSS2, ADTRP, AEBP2, AEN, AFAP1, AFAP1L1, AFDN, AFF1, AFF2, AFF3, AFF4, AFG1L, AFG2A, AFG2B, AFG3L2, AFMID,
AFP, AFTPH, AGA, AGAP1, AGAP2, AGAP3, AGBL3, AGBL4, AGBL5, AGER, AGFG1, AGFG2, AGGF1, AGK, AGL, AGMAT, AGMO, AGO1, AGO2, AGO3, AGO4, AGPAT1, AGPAT2, AGPAT3, AGPAT4,
AGPAT5, AGPS, AGR2, AGRN, AGTPBP1, AGTR1, AGTRAP, AHCTF1, AHCY, AHCYL1, AHCYL2, AHDC1, AHI1, AHNAK, AHNAK2, AHR, AHRR, AHSA1, AHSA2P, AIDA, AIF1L, AIFM1, AIFM2, AIG1, AIMP1,
AIMP2, AIP, AIRIM, AJAP1, AJUBA, AK1, AK2, AK3, AK4, AK5, AK6, AK7, AK8, AK9, AKAIN1, AKAP1, AKAP10, AKAP12, AKAP13, AKAP17A, AKAP19, AKAP3, AKAP5, AKAP7, AKAP8,
AKAP8L, AKAP9, AKIP1, AKIRIN1, AKIRIN2, AKNA, AKNAD1, AKR1A1, AKR1B1, AKR1D1, AKR1E2, AKR7A2, AKT1, AKT1S1, AKT2, AKT3, AKTIP, ALAD, ALAS1, ALCAM, ALDH16A1, ALDH18A1, ALDH1A2, ALDH1A3, ALDH1B1,
ALDH1L1, ALDH1L2, ALDH2, ALDH3A1, ALDH3A2, ALDH3B1, ALDH3B2, ALDH4A1, ALDH5A1, ALDH6A1, ALDH7A1, ALDH8A1, ALDH9A1, ALDOA, ALDOC, ALG1, ALG10, ALG10B, ALG11, ALG12, ALG13, ALG14, ALG2, ALG3, ALG5,
ALG6, ALG8, ALG9, ALKAL1, ALKAL2, ALKBH1, ALKBH2, ALKBH3, ALKBH4, ALKBH5, ALKBH6, ALKBH7, ALKBH8, ALLC, ALMS1, ALOX12B, ALOX5, ALOXE3, ALPG, ALPI, ALPK1, ALPK2, ALPL, ALS2, ALS2CL,
ALYREF, AMACR, AMBRA1, AMD1, AMDHD1, AMDHD2, AMER1, AMER3, AMFR, AMIGO1, AMIGO2, AMIGO3, AMMECR1, AMMECR1L, AMN, AMN1, AMOT, AMOTL1, AMOTL2, AMPD2, AMPD3, AMPH, AMT, AMZ1, AMZ2,
ANAPC1, ANAPC10, ANAPC11, ANAPC13, ANAPC15, ANAPC16, ANAPC2, ANAPC4, ANAPC5, ANAPC7, ANG, ANGEL1, ANGEL2, ANGPT1, ANGPT2, ANGPT4, ANGPTL4, ANGPTL6, ANGPTL8, ANK1, ANK2, ANK3, ANKAR, ANKDD1A, ANKDD1B,
ANKEF1, ANKFN1, ANKFY1, ANKH, ANKHD1, ANKHD1-EIF4EBP3, ANKIB1, ANKK1, ANKLE2, ANKMY1, ANKMY2, ANKRA2, ANKRD1, ANKRD10, ANKRD11, ANKRD12, ANKRD13A, ANKRD13B, ANKRD13C, ANKRD13C-DT, ANKRD13D, ANKRD16, ANKRD17, ANKRD18A, ANKRD18B,
ANKRD20A4P, ANKRD20A8P, ANKRD22, ANKRD23, ANKRD24, ANKRD26, ANKRD27, ANKRD28, ANKRD31, ANKRD33B, ANKRD34A, ANKRD34B, ANKRD36, ANKRD36B, ANKRD36C, ANKRD37, ANKRD39, ANKRD40, ANKRD40CL, ANKRD42, ANKRD44, ANKRD46, ANKRD49, ANKRD50, ANKRD52,
ANKRD53, ANKRD54, ANKRD6, ANKRD60, ANKRD63, ANKRD7, ANKRD9, ANKS1A, ANKS1B, ANKS3, ANKS6, ANKUB1, ANKZF1, ANLN, ANO1, ANO10, ANO2, ANO3, ANO4, ANO5, ANO6, ANO7, ANO8, ANO9, ANOS1,
ANP32A, ANP32B, ANP32E, ANPEP, ANTKMT, ANTXR1, ANTXR2, ANXA11, ANXA2, ANXA3, ANXA4, ANXA5, ANXA6, ANXA7, ANXA9, AOAH, AOPEP, AOX1, AP1AR, AP1B1, AP1G1, AP1G2, AP1M1, AP1M2, AP1S1,
AP1S2, AP1S3, AP2A1, AP2A2, AP2B1, AP2M1, AP2S1, AP3B1, AP3B2, AP3D1, AP3M1, AP3M2, AP3S1, AP3S2, AP4B1, AP4E1, AP4M1, AP4S1, AP5B1, AP5M1, AP5S1, AP5Z1, APAF1, APBA1, APBA2,
APBA3, APBB1, APBB2, APBB3, APC, APC2, APCDD1, APCDD1L, APEH, APELA, APEX1, APEX2, APH1A, APH1B, API5, APIP, APLF, APLNR, APLP1, APLP2, APMAP, APOA2, APOBEC3B, APOBEC3C, APOBEC3D,
APOBEC3F, APOBEC3G, APOC1, APOC3, APOD, APOE, APOL2, APOL3, APOLD1, APOM, APOO, APOOL, APP, APPBP2, APPL1, APPL2, APRT, APTX, AQP11, AQP3, AQP4, AQP5, AQP6, AQP7, AQP8,
AQR, AR, ARAF, ARAP1, ARAP2, ARAP3, ARB2A, ARCN1, AREG, AREL1, ARF1, ARF3, ARF4, ARF5, ARF6, ARFGAP1, ARFGAP2, ARFGAP3, ARFGEF1, ARFGEF2, ARFGEF3, ARFIP1, ARFIP2, ARFRP1, ARG1,
ARG2, ARGLU1, ARHGAP1, ARHGAP10, ARHGAP11A, ARHGAP11B, ARHGAP12, ARHGAP15, ARHGAP17, ARHGAP18, ARHGAP19, ARHGAP20, ARHGAP21, ARHGAP22, ARHGAP23, ARHGAP24, ARHGAP25, ARHGAP26, ARHGAP27, ARHGAP28, ARHGAP29, ARHGAP31, ARHGAP32, ARHGAP33, ARHGAP4,
ARHGAP40, ARHGAP42, ARHGAP44, ARHGAP45, ARHGAP5, ARHGAP6, ARHGAP8, ARHGDIA, ARHGDIG, ARHGEF1, ARHGEF10, ARHGEF11, ARHGEF12, ARHGEF15, ARHGEF16, ARHGEF17, ARHGEF18, ARHGEF19, ARHGEF2, ARHGEF25, ARHGEF26, ARHGEF28, ARHGEF3, ARHGEF33, ARHGEF37,
ARHGEF38, ARHGEF39, ARHGEF4, ARHGEF40, ARHGEF6, ARHGEF7, ARHGEF9, ARID1A, ARID1B, ARID2, ARID3A, ARID3B, ARID3C, ARID4A, ARID4B, ARID5A, ARID5B, ARIH1, ARIH2, ARIH2OS, ARK2C, ARK2N, ARL1, ARL10, ARL11,
ARL13B, ARL14, ARL14EP, ARL15, ARL16, ARL2, ARL2-SNX15, ARL2BP, ARL3, ARL4A, ARL4C, ARL4D, ARL5A, ARL5B, ARL6, ARL6IP1, ARL6IP4, ARL6IP5, ARL6IP6, ARL8A, ARL8B, ARMC1, ARMC10, ARMC2, ARMC5,
ARMC6, ARMC7, ARMC8, ARMC9, ARMCX1, ARMCX2, ARMCX3, ARMCX4, ARMCX5, ARMCX6, ARMH1, ARMH3, ARMH4, ARNT, ARNT2, ARPC1A, ARPC1B, ARPC2, ARPC3, ARPC4, ARPC4-TTLL3, ARPC5, ARPC5L, ARPIN, ARPIN-AP3S2,
ARPP19, ARPP21, ARRB1, ARRB2, ARRDC1, ARRDC2, ARRDC3, ARRDC4, ARSA, ARSB, ARSD, ARSG, ARSI, ARSJ, ARSK, ART5, ARTN, ARV1, ARVCF, ARX, AS3MT, ASAH1, ASAH2B, ASAP1, ASAP2,
ASAP3, ASB1, ASB13, ASB3, ASB6, ASB7, ASB8, ASB9, ASCC1, ASCC2, ASCC3, ASCL2, ASDURF, ASF1A, ASF1B, ASGR1, ASH1L, ASH2L, ASIC1, ASIC2, ASIC3, ASL, ASMT, ASMTL, ASNS,
ASNSD1, ASPG, ASPH, ASPHD1, ASPHD2, ASPM, ASPSCR1, ASRGL1, ASS1, ASTE1, ASTL, ASTN2, ASXL1, ASXL2, ASXL3, ATAD1, ATAD2, ATAD2B, ATAD3A, ATAD3B, ATAD5, ATAT1, ATE1, ATF1, ATF2,
ATF3, ATF4, ATF5, ATF6, ATF6B, ATF7, ATF7-NPFF, ATF7IP, ATF7IP2, ATG10, ATG101, ATG12, ATG13, ATG14, ATG16L1, ATG16L2, ATG2A, ATG2B, ATG3, ATG4A, ATG4B, ATG4C, ATG4D, ATG5, ATG7,
ATG9A, ATG9B, ATIC, ATL1, ATL2, ATL3, ATM, ATMIN, ATN1, ATOH1, ATOH8, ATOSA, ATOSB, ATOX1, ATP10A, ATP10B, ATP10D, ATP11A, ATP11B, ATP11C, ATP12A, ATP13A1, ATP13A2, ATP13A3, ATP13A4,
ATP13A5, ATP1A1, ATP1A2, ATP1A3, ATP1B1, ATP1B2, ATP1B3, ATP23, ATP2A1, ATP2A2, ATP2A3, ATP2B1, ATP2B4, ATP2C1, ATP2C2, ATP5F1A, ATP5F1B, ATP5F1C, ATP5F1D, ATP5F1E, ATP5IF1, ATP5MC1, ATP5MC2, ATP5MC3, ATP5ME,
ATP5MF, ATP5MF-PTCD1, ATP5MG, ATP5MJ, ATP5MK, ATP5PB, ATP5PD, ATP5PF, ATP5PO, ATP6AP1, ATP6AP1L, ATP6AP2, ATP6V0A1, ATP6V0A2, ATP6V0A4, ATP6V0B, ATP6V0C, ATP6V0D1, ATP6V0D2, ATP6V0E1, ATP6V0E2, ATP6V1A, ATP6V1B2, ATP6V1C1, ATP6V1C2,
ATP6V1D, ATP6V1E1, ATP6V1E2, ATP6V1F, ATP6V1G1, ATP6V1G2, ATP6V1G2-DDX39B, ATP6V1H, ATP7A, ATP7B, ATP8A1, ATP8A2, ATP8B1, ATP8B2, ATP8B3, ATP8B4, ATP9B, ATPAF1, ATPAF2, ATPSCKMT, ATR, ATRAID, ATRIP, ATRN, ATRNL1,
ATRX, ATXN1, ATXN10, ATXN1L, ATXN2, ATXN2L, ATXN3, ATXN7, ATXN7L1, ATXN7L2, ATXN7L3, ATXN7L3B, AUH, AUNIP, AUP1, AURKA, AURKAIP1, AURKB, AUTS2, AVEN, AVL9, AVPI1, AVPR1B, AXDND1, AXIN1,
AXIN2, AXL, AZGP1, AZI2, AZIN1, AZIN2, B2M, B3GALNT1, B3GALNT2, B3GALT4, B3GALT5, B3GALT6, B3GAT1, B3GAT3, B3GLCT, B3GNT2, B3GNT3, B3GNT4, B3GNT5, B3GNT7, B3GNT8, B4GALNT1, B4GALNT2, B4GALNT3, B4GALT1,
B4GALT2, B4GALT3, B4GALT4, B4GALT5, B4GALT6, B4GALT7, B4GAT1, B9D1, B9D2, BAALC, BABAM1, BABAM2, BACE1, BACE2, BACH1, BACH2, BAD, BAG1, BAG2, BAG3, BAG4, BAG5, BAG6, BAHCC1, BAHD1,
BAIAP2, BAIAP2L1, BAIAP2L2, BAIAP3, BAK1, BAMBI, BANF1, BANK1, BANP, BAP1, BAP18, BARD1, BARHL1, BARHL2, BARX1, BARX2, BASP1, BATF, BATF2, BATF3, BAX, BAZ1A, BAZ1B, BAZ2A, BAZ2B,
BBC3, BBIP1, BBLN, BBOF1, BBS1, BBS10, BBS12, BBS2, BBS4, BBS5, BBS7, BBS9, BBX, BCAM, BCAP29, BCAP31, BCAR1, BCAR3, BCAS1, BCAS2, BCAS3, BCAS4, BCAT1, BCAT2, BCCIP,
BCDIN3D, BCKDHA, BCKDHB, BCKDK, BCL10, BCL11A, BCL11B, BCL2, BCL2L1, BCL2L11, BCL2L12, BCL2L13, BCL2L2, BCL3, BCL6, BCL6B, BCL7A, BCL7B, BCL7C, BCL9, BCL9L, BCLAF1, BCOR, BCORL1, BCR,
BCS1L, BDH1, BDH2, BDKRB1, BDKRB2, BDNF, BDP1, BECN1, BEGAIN, BEND3, BEND4, BEND6, BEND7, BEST1, BEST3, BET1, BET1L, BEX1, BEX2, BEX3, BEX4, BEX5, BFAR, BFSP1, BFSP2,
BHLHE22, BHLHE23, BHLHE40, BHLHE41, BICD1, BICD2, BICDL1, BICDL2, BICRA, BICRAL, BID, BIN1, BIN3, BIRC2, BIRC3, BIRC5, BIRC6, BIRC7, BIVM, BKGD, BLCAP, BLM, BLMH, BLNK, BLOC1S1,
BLOC1S2, BLOC1S3, BLOC1S4, BLOC1S5, BLOC1S5-TXNDC5, BLOC1S6, BLTP1, BLTP2, BLTP3A, BLTP3B, BLVRA, BLVRB, BLZF1, BMAL1, BMAL2, BMERB1, BMF, BMI1, BMP1, BMP2K, BMP3, BMP4, BMP6, BMP7, BMP8A,
BMP8B, BMPER, BMPR1A, BMPR1B, BMPR2, BMS1, BNC1, BNC2, BNIP1, BNIP2, BNIP3, BNIP3L, BNIPL, BOC, BOD1, BOD1L1, BOK, BOLA1, BOLA3, BOP1, BORA, BORCS5, BORCS7, BORCS7-ASMT, BORCS8,
BPGM, BPHL, BPIFB2, BPIFC, BPNT1, BPNT2, BPTF, BRAF, BRAP, BRAT1, BRCA1, BRCA2, BRCC3, BRD10, BRD2, BRD3, BRD3OS, BRD4, BRD7, BRD8, BRD9, BRDT, BRF1, BRF2, BRI3,
BRI3BP, BRICD5, BRINP1, BRINP2, BRINP3, BRIP1, BRIX1, BRK1, BRME1, BRMS1, BRMS1L, BROX, BRPF1, BRPF3, BRSK1, BRSK2, BRWD1, BRWD3, BSCL2, BSDC1, BSG, BSN, BTAF1, BTBD1, BTBD10,
BTBD19, BTBD2, BTBD3, BTBD6, BTBD7, BTBD8, BTBD9, BTC, BTD, BTF3, BTF3L4, BTG1, BTG2, BTG3, BTG4, BTK, BTN2A1, BTN2A2, BTN3A1, BTN3A2, BTN3A3, BTNL2, BTNL9, BTRC, BUB1,
BUB1B, BUB3, BUD13, BUD23, BUD31, BYSL, BZW1, BZW2, C10orf143, C10orf53, C10orf55, C10orf67, C11orf24, C11orf52, C11orf65, C11orf68, C11orf71, C11orf91, C11orf96, C11orf98, C12orf42, C12orf43, C12orf56, C12orf57, C12orf60,
C12orf76, C13orf46, C14orf119, C14orf132, C14orf39, C14orf93, C15orf40, C15orf61, C15orf62, C16orf46, C16orf78, C16orf86, C16orf89, C16orf95, C17orf100, C17orf113, C17orf58, C17orf67, C17orf75, C18orf21, C18orf32, C18orf54, C19orf12, C19orf25, C19orf33,
C19orf38, C19orf44, C19orf47, C19orf48P, C19orf53, C19orf67, C19orf73, C19orf81, C19orf85, C1D, C1GALT1, C1GALT1C1, C1GALT1C1L, C1orf105, C1orf122, C1orf159, C1orf167, C1orf174, C1orf198, C1orf21, C1orf210, C1orf216, C1orf226, C1orf35, C1orf50,
C1orf52, C1orf53, C1orf54, C1orf56, C1orf74, C1orf87, C1orf94, C1QBP, C1QL1, C1QL2, C1QL3, C1QL4, C1QTNF1, C1QTNF12, C1QTNF2, C1QTNF6, C1QTNF8, C1QTNF9B, C1RL, C2, C20orf141, C20orf144, C20orf204, C20orf96, C21orf58,
C21orf91, C22orf15, C22orf23, C22orf31, C22orf39, C22orf46P, C2CD2, C2CD2L, C2CD3, C2CD4A, C2CD4B, C2CD4C, C2CD5, C2orf15, C2orf42, C2orf68, C2orf69, C2orf72, C2orf76, C2orf80, C2orf81, C2orf92, C3orf18, C3orf38, C3orf52,
C3orf70, C3orf80, C4BPB, C4orf33, C4orf36, C4orf46, C4orf51, C5AR2, C5orf15, C5orf22, C5orf24, C5orf34, C5orf63, C6orf120, C6orf132, C6orf136, C6orf141, C6orf47, C6orf52, C6orf58, C6orf62, C6orf89, C7orf25, C7orf33, C8G,
C8orf33, C8orf34, C8orf44, C8orf48, C8orf58, C8orf76, C8orf82, C8orf88, C9, C9orf152, C9orf40, C9orf43, C9orf72, C9orf78, C9orf85, CA10, CA11, CA12, CA13, CA14, CA2, CA5B, CA7, CA8, CA9,
CAAP1, CAB39, CAB39L, CABCOCO1, CABIN1, CABLES1, CABLES2, CABP1, CABYR, CACFD1, CACHD1, CACNA1A, CACNA1C, CACNA1D, CACNA1E, CACNA1G, CACNA1H, CACNA2D1, CACNA2D2, CACNA2D3, CACNA2D4, CACNB2, CACNB3, CACNB4, CACNG2,
CACNG4, CACNG6, CACNG7, CACNG8, CACTIN, CACUL1, CACYBP, CADM1, CADM2, CADM3, CADPS, CADPS2, CAGE1, CALB1, CALCA, CALCB, CALCOCO1, CALCOCO2, CALCR, CALD1, CALHM4, CALHM6, CALM1, CALM2, CALM3,
CALN1, CALR, CALR3, CALU, CALY, CAMK1, CAMK1D, CAMK2D, CAMK2G, CAMK2N1, CAMK2N2, CAMK4, CAMKK1, CAMKK2, CAMKMT, CAMKV, CAMLG, CAMSAP1, CAMSAP2, CAMSAP3, CAMTA1, CAMTA2, CAND1, CAND2, CANT1,
CANX, CAP1, CAP2, CAPG, CAPN1, CAPN10, CAPN12, CAPN13, CAPN14, CAPN15, CAPN2, CAPN5, CAPN7, CAPNS1, CAPRIN1, CAPRIN2, CAPS2, CAPSL, CAPZA1, CAPZA2, CAPZB, CARD10, CARD14, CARD19, CARD8,
CARF, CARHSP1, CARINH, CARM1, CARMIL1, CARMIL2, CARMIL3, CARNMT1, CARS1, CARS2, CARTPT, CASC3, CASD1, CASK, CASKIN2, CASP2, CASP3, CASP4, CASP6, CASP7, CASP8, CASP9, CAST, CASTOR1, CASTOR3P,
CASZ1, CAT, CATSPER4, CATSPERD, CATSPERE, CATSPERG, CATSPERQ, CAV1, CAV2, CAVIN1, CAVIN3, CBFA2T2, CBFA2T3, CBFB, CBL, CBLB, CBLC, CBLL1, CBLN1, CBLN3, CBR1, CBR3, CBR4, CBX1, CBX2,
CBX3, CBX4, CBX5, CBX6, CBX7, CBX8, CBY1, CC2D1A, CC2D1B, CC2D2B, CCAR1, CCAR2, CCBE1, CCDC102A, CCDC102B, CCDC106, CCDC107, CCDC110, CCDC112, CCDC117, CCDC12, CCDC120, CCDC121, CCDC122, CCDC124,
CCDC125, CCDC126, CCDC127, CCDC13, CCDC134, CCDC136, CCDC137, CCDC138, CCDC14, CCDC140, CCDC141, CCDC142, CCDC146, CCDC148, CCDC149, CCDC15, CCDC150, CCDC154, CCDC157, CCDC159, CCDC160, CCDC163, CCDC167, CCDC169, CCDC170,
CCDC171, CCDC174, CCDC175, CCDC18, CCDC181, CCDC183, CCDC184, CCDC186, CCDC190, CCDC191, CCDC192, CCDC194, CCDC22, CCDC24, CCDC25, CCDC28A, CCDC28A-AS1, CCDC28B, CCDC3, CCDC30, CCDC32, CCDC33, CCDC34, CCDC38, CCDC39,
CCDC40, CCDC43, CCDC47, CCDC50, CCDC51, CCDC57, CCDC59, CCDC6, CCDC61, CCDC62, CCDC63, CCDC66, CCDC68, CCDC69, CCDC7, CCDC71, CCDC71L, CCDC74A, CCDC74B, CCDC77, CCDC78, CCDC8, CCDC80, CCDC82, CCDC83,
CCDC85A, CCDC85C, CCDC86, CCDC87, CCDC88A, CCDC88B, CCDC88C, CCDC89, CCDC9, CCDC90B, CCDC91, CCDC92, CCDC93, CCDC97, CCDC9B, CCHCR1, CCK, CCKBR, CCL2, CCL27, CCM2, CCM2L, CCN1, CCN2, CCN5,
CCNA1, CCNA2, CCNB1, CCNB1IP1, CCNB2, CCNB3, CCNC, CCND1, CCND2, CCND3, CCNDBP1, CCNE1, CCNE2, CCNF, CCNG1, CCNG2, CCNH, CCNI, CCNI2, CCNJ, CCNJL, CCNK, CCNL1, CCNL2, CCNO,
CCNQ, CCNT1, CCNT2, CCNY, CCNYL1, CCP110, CCPG1, CCR10, CCR2, CCR3, CCR7, CCS, CCSAP, CCSER1, CCSER2, CCT2, CCT3, CCT4, CCT5, CCT6A, CCT6B, CCT7, CCT8, CCZ1, CCZ1B,
CD109, CD151, CD164, CD164L2, CD19, CD200, CD24, CD244, CD274, CD276, CD2AP, CD2BP2, CD302, CD320, CD33, CD34, CD36, CD37, CD40, CD44, CD46, CD47, CD55, CD58, CD59,
CD6, CD63, CD68, CD70, CD72, CD74, CD81, CD82, CD83, CD86, CD8A, CD9, CD99, CD99L2, CDADC1, CDAN1, CDC123, CDC14A, CDC14B, CDC16, CDC20, CDC20B, CDC23, CDC25A, CDC25B,
CDC25C, CDC26, CDC27, CDC34, CDC37, CDC37L1, CDC40, CDC42, CDC42BPA, CDC42BPB, CDC42BPG, CDC42EP1, CDC42EP2, CDC42EP3, CDC42EP4, CDC42SE1, CDC42SE2, CDC45, CDC50A, CDC50B, CDC5L, CDC6, CDC7, CDC73, CDCA2,
CDCA3, CDCA4, CDCA5, CDCA7, CDCA7L, CDCA8, CDCP1, CDH1, CDH10, CDH11, CDH12, CDH13, CDH15, CDH18, CDH2, CDH20, CDH22, CDH23, CDH24, CDH26, CDH3, CDH4, CDH6, CDH7, CDH8,
CDH9, CDHR1, CDHR2, CDHR3, CDIN1, CDIP1, CDIPT, CDK1, CDK10, CDK11A, CDK11B, CDK12, CDK13, CDK14, CDK16, CDK17, CDK18, CDK19, CDK2, CDK20, CDK2AP1, CDK2AP2, CDK3, CDK4, CDK5,
CDK5R1, CDK5R2, CDK5RAP1, CDK5RAP2, CDK5RAP3, CDK6, CDK7, CDK8, CDK9, CDKAL1, CDKL1, CDKL3, CDKL5, CDKN1A, CDKN1B, CDKN1C, CDKN2A, CDKN2AIP, CDKN2B, CDKN2C, CDKN2D, CDKN3, CDNF, CDPF1, CDR2,
CDR2L, CDRT4, CDS1, CDS2, CDV3, CDX1, CDX2, CDYL, CDYL2, CEACAM1, CEACAM7, CEBPA, CEBPG, CEBPZ, CEBPZOS, CECR2, CEL, CELA3B, CELF1, CELF2, CELF3, CELF4, CELF5, CELF6, CELSR1,
CELSR2, CELSR3, CEMIP, CEMIP2, CEMP1, CENATAC, CEND1, CENPA, CENPB, CENPBD1P, CENPC, CENPE, CENPF, CENPH, CENPI, CENPK, CENPL, CENPM, CENPN, CENPO, CENPP, CENPQ, CENPS, CENPS-CORT, CENPT,
CENPU, CENPV, CENPW, CENPX, CEP104, CEP112, CEP120, CEP126, CEP128, CEP131, CEP135, CEP15, CEP152, CEP162, CEP164, CEP170, CEP170B, CEP19, CEP192, CEP20, CEP250, CEP290, CEP295, CEP350, CEP41,
CEP43, CEP44, CEP55, CEP57, CEP57L1, CEP63, CEP68, CEP70, CEP72, CEP76, CEP78, CEP83, CEP85, CEP85L, CEP89, CEP95, CEP97, CEPT1, CER1, CERCAM, CERK, CERKL, CERS1, CERS2, CERS4,
CERS5, CERS6, CERT1, CES2, CES3, CETN2, CETN3, CFAP100, CFAP119, CFAP126, CFAP157, CFAP161, CFAP184, CFAP20, CFAP206, CFAP20DC, CFAP210, CFAP221, CFAP251, CFAP263, CFAP276, CFAP298, CFAP298-TCP10L, CFAP299, CFAP300,
CFAP36, CFAP410, CFAP418, CFAP43, CFAP45, CFAP46, CFAP47, CFAP52, CFAP53, CFAP54, CFAP57, CFAP58, CFAP61, CFAP68, CFAP69, CFAP70, CFAP73, CFAP74, CFAP90, CFAP91, CFAP92, CFAP96, CFAP97, CFAP99, CFB,
CFDP1, CFL1, CFL2, CFLAR, CFTR, CGB7, CGGBP1, CGN, CGNL1, CGREF1, CGRRF1, CH25H, CHAC1, CHAC2, CHAF1A, CHAF1B, CHAMP1, CHCHD1, CHCHD10, CHCHD2, CHCHD3, CHCHD4, CHCHD5, CHCHD6, CHCHD7,
CHCT1, CHD1, CHD1L, CHD2, CHD3, CHD4, CHD5, CHD6, CHD7, CHD8, CHD9, CHDH, CHEK1, CHEK2, CHERP, CHFR, CHGA, CHGB, CHI3L1, CHIA, CHIC1, CHIC2, CHID1, CHIT1, CHKA,
CHKB, CHKB-CPT1B, CHL1, CHLSN, CHM, CHML, CHMP1A, CHMP1B, CHMP2A, CHMP2B, CHMP3, CHMP4A, CHMP4B, CHMP4C, CHMP5, CHMP6, CHMP7, CHN1, CHN2, CHODL, CHORDC1, CHP1, CHPF, CHPF2, CHPT1,
CHRAC1, CHRD, CHRDL1, CHRM3, CHRNA1, CHRNA3, CHRNA4, CHRNA5, CHRNA7, CHRNA9, CHRNB1, CHRNB2, CHRNB4, CHST10, CHST11, CHST12, CHST13, CHST14, CHST15, CHST2, CHST3, CHST4, CHST6, CHST7, CHST8,
CHSY1, CHSY3, CHTF18, CHTF8, CHTOP, CHUK, CHURC1, CHURC1-FNTB, CIAO1, CIAO2A, CIAO2B, CIAO3, CIAPIN1, CIART, CIB1, CIB2, CIBAR1, CIC, CIDEB, CIDEC, CIITA, CILK1, CILP, CILP2, CIMAP1B,
CIMAP3, CIMIP6, CINP, CIP2A, CIPC, CIRBP, CIRSR, CISD1, CISD2, CISD3, CISH, CIT, CITED1, CITED2, CITED4, CIZ1, CKAP2, CKAP2L, CKAP4, CKAP5, CKB, CKLF, CKLF-CMTM1, CKM, CKMT2,
CKS1B, CKS2, CLASP1, CLASP2, CLASRP, CLBA1, CLCC1, CLCF1, CLCN2, CLCN3, CLCN4, CLCN5, CLCN6, CLCN7, CLDN1, CLDN11, CLDN12, CLDN16, CLDN18, CLDN2, CLDN23, CLDN3, CLDN6, CLDN7, CLDN8,
CLDN9, CLDND1, CLDND2, CLEC12B, CLEC16A, CLGN, CLHC1, CLIC1, CLIC3, CLIC4, CLIC5, CLIC6, CLINT1, CLIP1, CLIP2, CLIP3, CLIP4, CLK1, CLK2, CLK3, CLK4, CLMB, CLMP, CLN3, CLN5,
CLN6, CLN8, CLNK, CLNS1A, CLOCK, CLP1, CLPB, CLPP, CLPSL2, CLPTM1, CLPTM1L, CLPX, CLSPN, CLSTN1, CLSTN2, CLSTN3, CLTA, CLTB, CLTC, CLTCL1, CLTRN, CLU, CLUH, CLUL1, CLVS2,
CLYBL, CMAS, CMBL, CMC1, CMC2, CMC4, CMKLR1, CMPK1, CMPK2, CMSS1, CMTM2, CMTM3, CMTM4, CMTM6, CMTM7, CMTM8, CMTR1, CMTR2, CMYA5, CNBD2, CNBP, CNDP2, CNEP1R1, CNGA1, CNGA4,
CNIH1, CNIH2, CNIH3, CNIH4, CNKSR1, CNKSR2, CNKSR3, CNMD, CNN1, CNN2, CNN3, CNNM2, CNNM3, CNNM4, CNOT1, CNOT10, CNOT11, CNOT12, CNOT2, CNOT3, CNOT4, CNOT6, CNOT6L, CNOT7, CNOT8,
CNOT9, CNP, CNPPD1, CNPY2, CNPY3, CNPY4, CNR1, CNRIP1, CNST, CNTD1, CNTFR, CNTLN, CNTN1, CNTN4, CNTNAP1, CNTNAP2, CNTNAP5, CNTRL, CNTROB, COA1, COA3, COA4, COA5, COA6, COA7,
COA8, COASY, COBL, COBLL1, COCH, COG1, COG2, COG3, COG4, COG5, COG6, COG7, COG8, COIL, COL12A1, COL13A1, COL16A1, COL17A1, COL18A1, COL19A1, COL1A1, COL1A2, COL21A1, COL22A1, COL24A1,
COL25A1, COL26A1, COL27A1, COL2A1, COL4A1, COL4A2, COL4A3, COL4A4, COL4A5, COL4A6, COL5A1, COL6A1, COL6A2, COL7A1, COL8A1, COL9A1, COL9A2, COL9A3, COLEC11, COLGALT1, COLGALT2, COMMD1, COMMD10, COMMD2, COMMD3,
COMMD3-BMI1, COMMD4, COMMD5, COMMD6, COMMD7, COMMD8, COMMD9, COMT, COMTD1, COP1, COPA, COPB1, COPB2, COPE, COPG1, COPG2, COPRS, COPS2, COPS3, COPS4, COPS5, COPS6, COPS7A, COPS7B, COPS8,
COPS9, COPZ1, COPZ2, COQ10A, COQ10B, COQ2, COQ3, COQ4, COQ5, COQ6, COQ7, COQ8A, COQ8B, COQ9, CORIN, CORO1A, CORO1B, CORO1C, CORO2A, CORO2B, CORO6, CORO7, CORO7-PAM16, COTL1, COX10,
COX11, COX14, COX15, COX16, COX17, COX18, COX19, COX20, COX4I1, COX5A, COX5B, COX6A1, COX6B1, COX6B2, COX6C, COX7A2, COX7A2L, COX7B, COX7C, COX8A, COXFA4, COXFA4L2, COXFA4L3, CP, CPA4,
CPAMD8, CPAP, CPD, CPE, CPEB1, CPEB2, CPEB3, CPEB4, CPLANE1, CPLANE2, CPLX1, CPLX2, CPM, CPNE1, CPNE2, CPNE3, CPNE4, CPNE5, CPNE6, CPNE7, CPNE8, CPNE9, CPOX, CPPED1, CPQ,
CPS1, CPSF1, CPSF2, CPSF3, CPSF4, CPSF4L, CPSF6, CPSF7, CPT1A, CPT1B, CPT1C, CPT2, CPTP, CPVL, CPZ, CR1, CR1L, CR2, CRABP2, CRACD, CRACDL, CRACR2A, CRACR2B, CRADD, CRAMP1,
CRAT, CRB2, CRB3, CRBN, CRCP, CRCT1, CREB1, CREB3, CREB3L1, CREB3L2, CREB3L4, CREB5, CREBBP, CREBL2, CREBRF, CREBZF, CREG1, CREG2, CRELD1, CRELD2, CREM, CRHR1, CRHR2, CRIM1, CRIP1,
CRIP2, CRIP3, CRIPAK, CRIPT, CRIPTO, CRISP3, CRISPLD1, CRISPLD2, CRK, CRKL, CRLF1, CRLF3, CRLS1, CRMP1, CRNKL1, CROCC, CROT, CRPPA, CRTAC1, CRTAP, CRTC1, CRTC2, CRTC3, CRX, CRY1,
CRY2, CRYAB, CRYBA2, CRYBG1, CRYBG2, CRYBG3, CRYGN, CRYGS, CRYL1, CRYM, CRYZ, CRYZL1, CS, CSAD, CSDE1, CSE1L, CSF1, CSF2RA, CSF3R, CSGALNACT1, CSGALNACT2, CSK, CSKMT, CSMD1, CSMD2,
CSMD3, CSNK1A1, CSNK1D, CSNK1E, CSNK1G1, CSNK1G2, CSNK1G3, CSNK2A1, CSNK2A2, CSNK2B, CSPG4, CSPG5, CSPP1, CSRNP1, CSRNP2, CSRNP3, CSRP1, CSRP2, CST3, CST6, CSTB, CSTF1, CSTF2, CSTF2T, CSTF3,
CSTPP1, CT62, CTBP1, CTBP2, CTBS, CTC1, CTCF, CTDNEP1, CTDP1, CTDSP1, CTDSP2, CTDSPL, CTDSPL2, CTF1, CTH, CTHRC1, CTIF, CTNNA1, CTNNA2, CTNNAL1, CTNNB1, CTNNBIP1, CTNNBL1, CTNND1, CTNND2,
CTNS, CTPS1, CTPS2, CTR9, CTRC, CTSA, CTSB, CTSC, CTSD, CTSF, CTSH, CTSK, CTSL, CTSO, CTSV, CTSW, CTSZ, CTTN, CTTNBP2, CTTNBP2NL, CTU1, CTU2, CTXN1, CTXN2, CUEDC1,
CUEDC2, CUL1, CUL2, CUL3, CUL4A, CUL4B, CUL5, CUL7, CUL9, CUTA, CUTC, CUX1, CUX2, CUZD1, CWC15, CWC22, CWC25, CWC27, CWF19L1, CWF19L2, CWH43, CXADR, CXCL1, CXCL12, CXCL14,
CXCL16, CXCL2, CXCL3, CXCL8, CXCR4, CXCR5, CXorf38, CXorf58, CXXC1, CXXC4, CXXC5, CYB561, CYB561A3, CYB561D1, CYB561D2, CYB5A, CYB5B, CYB5D1, CYB5D2, CYB5R1, CYB5R2, CYB5R3, CYB5R4, CYB5R5, CYBA,
CYBC1, CYBRD1, CYC1, CYCS, CYFIP1, CYFIP2, CYGB, CYLD, CYP11A1, CYP1A1, CYP1B1, CYP20A1, CYP26A1, CYP26B1, CYP27B1, CYP27C1, CYP2C8, CYP2E1, CYP2J2, CYP2R1, CYP2S1, CYP2U1, CYP39A1, CYP3A43, CYP46A1,
CYP4B1, CYP4F22, CYP4V2, CYP51A1, CYP7B1, CYREN, CYRIB, CYSRT1, CYSTM1, CYTH1, CYTH2, CYTH3, CYTL1, CYYR1, CZIB, D2HGDH, DAAM1, DAAM2, DAB1, DAB2, DAB2IP, DACH1, DACH2, DACT1, DACT2,
DACT3, DAD1, DAG1, DAGLA, DAGLB, DALRD3, DAND5, DAO, DAOA, DAP, DAP3, DAPK1, DAPK2, DAPK3, DAPL1, DARS1, DARS2, DAXX, DAZAP1, DAZAP2, DBF4, DBF4B, DBI, DBN1, DBNDD1,
DBNDD2, DBNL, DBP, DBR1, DBT, DBX2, DCAF1, DCAF10, DCAF11, DCAF12, DCAF12L1, DCAF12L2, DCAF13, DCAF15, DCAF16, DCAF17, DCAF4, DCAF4L2, DCAF5, DCAF6, DCAF7, DCAF8, DCAKD, DCANP1, DCBLD1,
DCBLD2, DCDC2, DCDC2B, DCDC2C, DCK, DCLK1, DCLK2, DCLK3, DCLRE1A, DCLRE1B, DCLRE1C, DCP1A, DCP1B, DCP2, DCPH1, DCSTAMP, DCTD, DCTN1, DCTN2, DCTN3, DCTN4, DCTN5, DCTN6, DCTPP1, DCUN1D2,
DCUN1D3, DCUN1D4, DCUN1D5, DCXR, DDA1, DDAH1, DDAH2, DDB1, DDB2, DDHD1, DDHD2, DDI2, DDIAS, DDIT3, DDIT4, DDIT4L, DDN, DDOST, DDR1, DDRGK1, DDX1, DDX10, DDX11, DDX17, DDX18,
DDX19A, DDX19B, DDX21, DDX23, DDX24, DDX25, DDX27, DDX28, DDX31, DDX39A, DDX39B, DDX3X, DDX41, DDX42, DDX46, DDX47, DDX49, DDX5, DDX50, DDX51, DDX52, DDX54, DDX55, DDX56, DDX59,
DDX6, DDX60L, DEAF1, DECR1, DECR2, DEDD, DEDD2, DEF6, DEF8, DEFB132, DEGS1, DEGS2, DEK, DELE1, DELEC1, DEMA1, DENND10, DENND11, DENND1A, DENND1B, DENND1C, DENND2A, DENND2B, DENND2C, DENND2D,
DENND3, DENND4A, DENND4B, DENND4C, DENND5A, DENND5B, DENND6A, DENND6B, DENR, DEPDC1, DEPDC1B, DEPDC4, DEPDC5, DEPDC7, DEPP1, DERA, DERL1, DERL2, DERL3, DERPC, DESI1, DESI2, DET1, DEUP1, DEXI,
DFFA, DFFB, DGAT1, DGAT2, DGCR2, DGCR6L, DGCR8, DGKA, DGKB, DGKD, DGKE, DGKG, DGKH, DGKI, DGKK, DGKQ, DGKZ, DGLUCY, DGUOK, DHCR24, DHCR7, DHDDS, DHDH, DHFR, DHFR2,
DHODH, DHPS, DHRS1, DHRS11, DHRS12, DHRS13, DHRS3, DHRS4, DHRS4L2, DHRS7, DHRS7B, DHRSX, DHTKD1, DHX15, DHX16, DHX29, DHX30, DHX32, DHX33, DHX34, DHX35, DHX36, DHX37, DHX38, DHX40,
DHX57, DHX58, DHX8, DHX9, DIABLO, DIAPH1, DIAPH2, DIAPH3, DICER1, DIDO1, DIMT1, DIO1, DIO3, DIP2A, DIP2B, DIP2C, DIPK1A, DIPK1B, DIPK2A, DIRAS2, DIS3, DIS3L, DIS3L2, DISC1, DISP1,
DISP2, DISP3, DIXDC1, DKC1, DKK1, DKK4, DKKL1, DLAT, DLC1, DLD, DLEC1, DLEU1, DLEU7, DLG1, DLG2, DLG3, DLG4, DLG5, DLGAP1, DLGAP3, DLGAP4, DLGAP5, DLK1, DLK2, DLL1,
DLL3, DLL4, DLST, DLX1, DLX2, DLX3, DLX4, DLX5, DLX6, DMAC2, DMAC2L, DMAP1, DMC1, DMD, DMGDH, DMKN, DMPK, DMRT1, DMRT2, DMRT3, DMRTA1, DMRTC2, DMTF1, DMTN, DMWD,
DMXL1, DMXL2, DNA2, DNAAF1, DNAAF10, DNAAF11, DNAAF19, DNAAF2, DNAAF3, DNAAF4, DNAAF5, DNAAF6, DNAAF8, DNAAF9, DNAH1, DNAH11, DNAH12, DNAH14, DNAH2, DNAH3, DNAH5, DNAH6, DNAH7, DNAH8, DNAH9,
DNAI1, DNAI3, DNAI4, DNAI7, DNAJA1, DNAJA2, DNAJA3, DNAJA4, DNAJB1, DNAJB11, DNAJB12, DNAJB14, DNAJB2, DNAJB4, DNAJB5, DNAJB6, DNAJB9, DNAJC1, DNAJC10, DNAJC11, DNAJC12, DNAJC13, DNAJC14, DNAJC16, DNAJC17,
DNAJC18, DNAJC19, DNAJC2, DNAJC21, DNAJC22, DNAJC24, DNAJC25, DNAJC25-GNG10, DNAJC27, DNAJC28, DNAJC3, DNAJC30, DNAJC4, DNAJC5, DNAJC6, DNAJC7, DNAJC8, DNAJC9, DNAL1, DNAL4, DNALI1, DNASE1, DNASE1L1, DNASE2, DNER,
DNLZ, DNM1, DNM1L, DNM2, DNM3, DNMBP, DNMT1, DNMT3A, DNMT3B, DNPEP, DNPH1, DNTTIP1, DNTTIP2, DOC2A, DOCK1, DOCK10, DOCK11, DOCK2, DOCK3, DOCK4, DOCK5, DOCK6, DOCK7, DOCK8, DOCK9,
DOHH, DOK1, DOK4, DOK5, DOK6, DOK7, DOLK, DOLPP1, DONSON, DOP1A, DOP1B, DORIP1, DOT1L, DPAGT1, DPCD, DPEP1, DPEP3, DPF1, DPF2, DPH1, DPH2, DPH3, DPH5, DPH6, DPH7,
DPM1, DPM2, DPM3, DPP10, DPP3, DPP4, DPP6, DPP7, DPP8, DPP9, DPPA2, DPPA3, DPPA4, DPY19L1, DPY19L2, DPY19L3, DPY19L4, DPY30, DPYD, DPYSL2, DPYSL3, DPYSL4, DPYSL5, DQX1, DR1,
DRAM1, DRAM2, DRAP1, DRAXIN, DRC10, DRC12, DRC2, DRC3, DRC4, DRC5, DRC7, DRC8, DRC9, DRD1, DRG1, DRG2, DRGX, DROSHA, DSC2, DSCAM, DSCAML1, DSCC1, DSE, DSG2, DSN1,
DSP, DST, DSTN, DSTYK, DTD1, DTD2, DTL, DTNA, DTNB, DTNBP1, DTWD1, DTWD2, DTX1, DTX3L, DTX4, DTYMK, DUOX1, DUOX2, DUOXA1, DUOXA2, DUS1L, DUS2, DUS3L, DUS4L, DUSP1,
DUSP10, DUSP11, DUSP12, DUSP14, DUSP15, DUSP16, DUSP18, DUSP19, DUSP2, DUSP22, DUSP23, DUSP26, DUSP28, DUSP29, DUSP3, DUSP4, DUSP5, DUSP6, DUSP7, DUSP9, DUT, DVL1, DVL2, DVL3, DXO,
DYDC2, DYM, DYNC1H1, DYNC1I1, DYNC1I2, DYNC1LI1, DYNC1LI2, DYNC2H1, DYNC2I1, DYNC2I2, DYNC2LI1, DYNLL1, DYNLL2, DYNLRB1, DYNLRB2, DYNLT1, DYNLT2, DYNLT2B, DYNLT3, DYNLT4, DYNLT5, DYRK1A, DYRK1B, DYRK2, DYRK3,
DYRK4, DYSF, DZANK1, DZIP1, DZIP1L, DZIP3, E2F1, E2F2, E2F3, E2F4, E2F5, E2F6, E2F7, E2F8, E4F1, EAF1, EAF2, EAPP, EARS2, EBAG9, EBF1, EBF2, EBF3, EBF4, EBNA1BP2,
EBP, EBPL, ECD, ECE1, ECE2, ECH1, ECHDC1, ECHDC2, ECHDC3, ECHS1, ECI1, ECI2, ECPAS, ECSIT, ECT2, EDARADD, EDC3, EDC4, EDEM1, EDEM2, EDEM3, EDF1, EDIL3, EDN1, EDN2,
EDN3, EDNRA, EDNRB, EDRF1, EEA1, EED, EEF1A1, EEF1A2, EEF1AKMT1, EEF1AKMT2, EEF1AKMT3, EEF1AKMT4, EEF1AKMT4-ECE2, EEF1B2, EEF1D, EEF1E1, EEF1E1-BLOC1S5, EEF1G, EEF2, EEF2K, EEF2KMT, EEFSEC, EEIG1, EEIG2, EEPD1,
EFCAB10, EFCAB11, EFCAB13, EFCAB14, EFCAB5, EFCAB6, EFCAB7, EFCAB8, EFCC1, EFEMP1, EFEMP2, EFHB, EFHC1, EFHD1, EFHD2, EFL1, EFNA1, EFNA3, EFNA4, EFNA5, EFNB1, EFNB2, EFNB3, EFR3A, EFR3B
